Organism: Homo sapiens
Source: miEAA, miRTarBase mature

microRNAs (2):
- hsa-miR-148b-3p
- hsa-miR-335-5p

microRNA set: GDF9
